Organism: Mus musculus
Source: miEAA, miRBase Seed family mature

microRNAs (1):
- mmu-miR-138-2-3p

microRNA set: CUAUUUC
